Organism: Homo sapiens
Source: KEA3, STRING library
Content: functional partners from STRING

Associated proteins (813):
SULT1A3, BRDT, GART, ISYNA1, TTPA, AFG3L2, ATP6V0A4, RHOV, MAGI2, NEU3, COPS5, FDPS, PI4KB, ITPKA, PSMA8, TUT1, BRD2, MCEE, CLIC5, INPP5F, NET1, ROCK2, MET, RAD23B, KCNT1,
RAB25, PFN2, CYP51A1, HLA-DOA, SREBF1, PITPNC1, CROT, PGM5, POTEF, PSMA5, NELL1, PSMB5, ATP6V1C2, RAB6C, ATAD3A, UBQLN3, COXFA4L3, TXK, DACH2, CYCS, RND2, ASH2L, DACH1, MZB1, SLC34A1,
EMILIN2, WNT3A, TTK, PFKP, PSKH2, PPP1CB, PHKG2, PKN2, ACTG1, FECH, INPPL1, PGS1, NMB, GTF3C5, ASAH2, STRN, PFKL, IMPDH1, PSMA3, PPP2CA, CAMK2B, PIP5KL1, RASEF, PRKACB, INPP5D,
UBC, WIPI1, PLD6, PLCD3, PFN1, SHANK1, CYB5B, MRPL3, EPN1, SRP54, GLT6D1, PIK3C2B, SYNJ2, RND1, FAT2, KATNBL1, ISCU, HPCAL4, SLC2A12, PKN3, OSBPL5, HTT, LRGUK, PRKACG, FKBP9,
ARL4C, NEDD8-MDP1, CRACR2A, RHOF, MYSM1, SCIN, DIPK1B, RAB12, PEAR1, PLCG1, PPP1CA, SLC2A13, MED30, PP2D1, RACK1, PMPCB, PITPNB, ARL6, RNF126, TTLL11, PPARGC1A, GPR37, RND3, MYO1F, ACTC1,
RBSN, PTGFRN, POTEE, RIN2, PLCB4, RHOA, PICALM, CAMK4, PDE7A, ROCK1, WDR31, TMEM231, POTEI, KLHL31, JUN, MAPKAP1, PARD3B, PSMB1, SLC2A10, EFR3A, TRIB2, PSMD7, PIK3CB, RHOBTB2, PPP3CC,
SLC2A6, RAB41, SYT3, KIAA2012, CAMTA1, PID1, UBBP4, ADAMTS13, ATXN7, MYH9, UBE2N, WDR37, SLC2A8, PCDH18, CSNK1G3, UMOD, RAD17, DGAT2, SYNJ1, UBAC1, PRKACA, EIF2AK4, ANO10, MAP2K1, PLCH2,
SEC14L2, NIF3L1, ACO2, TST, OLFM1, CETN2, SLC22A13, A1BG-AS1, AP1B1, SH3PXD2B, PIK3CG, OASL, CYP2U1, NCS1, SVIL, ARL5B, PTER, RHOH, GPATCH1, KATNA1, EXOC5, PDPK1, RHOJ, STIM1, CLEC14A,
PHB1, PSMD4, UBQLN4, DGKE, FIG4, PARD3, SLC27A4, GNA12, UVRAG, GK, UBE2G1, NARS2, TNF, TK2, UBL4A, ALDH3B1, GLO1, BOLA2B, BRD4, SOHLH1, PPP2R2B, PLXND1, OSBP, INTS10, GNE,
EPN3, PLD2, RAB15, PRKG1, LRRK2, ZBTB20, DLK2, ENOX1, BOLA2, EIF2S3, ARL14, MYO5C, ACTN1, HS3ST2, ITGBL1, PPP1CC, OCRL, PPP1R8, PIKFYVE, RAB13, AK8, PSMB10, SEC14L1, RNASEH2A, SEC24A,
SLC6A13, ZFAND4, MYO1G, IPO5, PHYKPL, BCCIP, NCALD, SHROOM3, PREX2, DVL2, SFT2D2, RAB6B, MYO1C, PKN1, CLDN23, TUBA8, CSNK1A1, LRRN1, EPN2, PIK3CA, PLCB2, PIP4K2C, BRCC3, VRK2, HSPD1,
MUC7, CSNK1A1L, ZFAND5, THSD4, ATP6V1F, ITPKC, EPHA3, CMPK1, PRKCD, RHOU, RPS27, SHPK, VPS13C, PEX19, PPP2CB, PPEF1, PFKM, SHANK2, TRRAP, RPS3, FXN, AP2B1, UBQLN2, AFG2B, ATP2B2,
RPS27A, FBXO22, COPB1, VRK3, SGMS2, FBXW8, ARF5, STAB1, CALM1, RASSF4, STXBP2, PLCD1, RGS18, SNAP29, ATP2B4, DNAJC5, VAV2, PHB2, SURF4, MEI1, TLN2, NEDD8, KCNIP2, AP3B2, GATM,
CERKL, RAD52, SPTLC1, PLCL2, PLPP1, ORAI1, SLC11A2, PITPNM3, CSNK1G2, MRPS5, DPP7, COL19A1, TUFM, TTBK2, PHTF2, HSPA9, DGKG, FAM169BP, CEL, ANO8, PIK3C2G, SYT1, MIOX, MTOR, MTM1,
TADA3, TRIM62, SYPL2, MYO1E, AP4B1, MAP2K2, PSMD14, BAP1, PSMB11, ABCC3, SACM1L, SNAP47, IMPDH2, MGAT3, ILKAP, PRKG2, SUPT3H, C2orf80, PC, KIF5B, MFSD1, RAB44, RAB36, PSMA4, PPARG,
SLC7A9, PDZD2, NOSIP, GMDS, SEC14L3, DAB2, UBR5, LYRM4, DGKB, AJAP1, RHOBTB3, MYO5B, SLC22A2, MMRN1, PI4K2B, PSMC5, JPH4, PSMA7, PSMA1, ARPC5, TJP2, SERPINB5, TMEM60, INSRR, RPS29,
RABL2A, RAB8A, MAP2K5, EXOC7, CDIPT, RHOQ, ACOX2, TRIM23, PIK3R1, CHCHD7, TIMM23B, GTF2F2, UCHL5, PIP5K1C, PPP3CB, PEX11A, CERS2, PSMB7, FUT1, KCNA2, MRPL57, ATAD2, IRAG1, ACTA1, INPP5K,
ARL5C, LAPTM5, GSN, ACTR3C, INS, ZNF362, TMEM243, PSMC3, SDHB, SEMA3E, NEK4, UBB, PIP5K1A, SKIC8, MTCP1, CALM2, SYNE1, PPP5C, IFNB1, ACTA2, DVL1, DNAJC5B, UBL7, PPEF2, RAB40C,
MTCL1, PFN4, CYRIA, VAC14, ATG2B, EXOC2, PITPNM1, ITPKB, PSMD1, EIF3F, HMOX1, NKIRAS2, GCK, TAB1, SHOC2, PFDN2, UBE2Q2, TTC7B, AK5, SYT2, RAPGEF6, PI4K2A, PAF1, ACSBG1, DAB2IP,
PPP4C, APOL1, PSMC2, GALNT17, AK9, INPP4B, OSBPL8, ATP6V0D1, HEXIM1, RABL2B, APC, TBC1D20, HPCAL1, ACTG2, ZFYVE19, PIK3R2, ARL4D, CDK4, KREMEN2, ATG2A, MPND, PPP2R3B, KREMEN1, SURF6, MYO5A,
HPCA, ATM, ATP6V0A1, PRKCQ, MAGI3, FAM89B, ALMS1, TMUB2, IGSF6, DNM2, NEDD4, ANP32A, ACO1, TTBK1, ITSN1, PLA2G12A, ATP5F1D, ITSN2, TFAP2E, WDR72, PPP5D1P, CSNK1E, ATXN3, MED22, TRIM27,
FAU, RNF115, ARL5A, SH2D1B, GK5, AIDA, SPTLC2, ELOVL7, STC1, PLP2, CSNK1D, SH3PXD2A, HLA-DPB1, CASP3, ATP6V0A2, PLCE1, DRC9, ARF3, UBE2B, ARL4A, MAPK8, CRYGS, LRP6, PIP4P1, NAT8,
IPMK, ZNF812P, CHEK1, TLN1, HLA-DPA1, PRKCH, RAB34, PPM1F, PIP4K2A, GUCA1B, NAPSA, PSEN2, VAPA, ISG15, PRKDC, INPP5J, APBA1, ATAD2B, PPM1K, FMN1, PSMB2, PLA2G5, CALM3, UQCR11, WSCD1,
PLCZ1, CETN3, AP3B1, SNAP23, SNAP25, EXOC3, HYCC2, RAB40AL, CDC50A, PSMA6, PTEN, UBD, PPME1, TLNRD1, TIMM23, PIK3CD, ARL17A, ARL9, MT-ND4, UBL4B, EXOC4, KATNAL2, GLIPR2, ARF4, GPD1,
EXOC6, FTMT, RAB40B, SULT2B1, INPP4A, FNDC1, LCMT1, PLA2G4C, PSMB3, PPP6C, ATP6V1A, LCLAT1, STAB2, PSMB8, SRPRA, CETN1, ITGA8, NEK11, RAB3IP, FBXL7, DOK6, PABIR1, ZPLD1, PLPP3, CHST5,
DVL3, MOSPD2, RAB40A, PHKG1, PTDSS2, KCNH5, PLCB1, GFI1B, CSNK1G1, SARAF, TSR3, KRAS, ANP32D, BRD3, RAC1, RPL3L, ILK, FDFT1, RHOC, DGKI, MOGAT2, ZSCAN20, EFR3B, AGL, RHOBTB1,
ARL15, ARHGEF3, ACTN4, GHDC, PLCD4, VPS52, BTK, MYH10, RAD23A, ENTREP1, PIK3R5, CAMSAP1, TCIRG1, ASCL4, ELOVL4, PDE7B, ARF1, RANBP6, SERPINA3, UBQLNL, RAB6A, PI4KA, SART1, SERPINA4, RHOD,
SLC10A2, MOGAT1, RAB28, KCNA3, ANKRD22, SEC61G, LYAR, PPM1E, PSMD3, PITPNM2, PSMC4, ATP5MG, PPM1L, PIK3R4, INPP5B, PLCB3, ADAT1, CPOX, ARL11, POTEJ, PDHX, CAPN15, RETREG3, CAT, PRKAG2,
RAB11B, EPO, NEU2, CDC42, ASAH2B, ST6GAL2, CUBN, RAB11A, UBE2A, RABL6, FGGY, STOML2, SFT2D1, RAB8B, MED7, ARL17B, COL5A1, SNAP91, SOD1, LRCH4, CASP9, SPOP, ATR, NSDHL, PSD2,
PLCL1, DGKZ, BCAS3, TCP1, PPM1D, TRAPPC9, INPP5E, UBE2U, IL16, MAPK14, SMG1, PRKX, IMPA2, ABCB1, ZMYND12, ACTR3, HEXIM2, PIK3R6, COPS6, WIPI2, TMEM205, GPX1, KATNAL1, CDK6, SACK1E,
ANXA9, IPO4, EMP3, PLCG2, RHOG, WDFY4, ARPP19, ATXN2, MAMLD1, SOD2, PIP4P2, PIK3C3, CXCR5, STAMBPL1, UBQLN1, PIP4K2B, WSCD2, TPRXL, CYP7B1, KLHL7, RHOB, PLA2G4E, GPAT3, PIK3R3, PRKCE,
ASXL3, PSMC1, SEC14L5, ARHGEF4, PSMA2, HGS, KCNT2, VCL, RAC2, SH2D1A, RAB10, MAP2K4, OR2F1, ETNPPL, RPL3, RAC3, EXOC6B, TTC7A, CACNA1A, SDHA, ACTB, PTGDS, GK2, PSMC6, ACTR3B,
PLD1, PLCH1, PITPNA, PIK3C2A, ARF6, SNAPC4, ZFYVE1, STAMBP, MAPK8IP1, PPP3CA, VASH2, VRK1, PRIM1

Kinase: PIP5K1B (phosphatidylinositol-4-phosphate 5-kinase type 1 beta)
